Organism: Homo sapiens
Source: Harmonizome dataset TISSUES Text-mining Tissue Protein Expression Evidence Scores (part 2 of 2)
Set type: tissue
Association: protein-tissue associations from automated text-mining of biomedical literature
Measurement: association by text-mining

Genes, continued:
SPAG11B, RNF32-DT, NR3C2, OSBP2, SCML2, GDPD5, ZFP37, ZNF8, ATP8A2, GNPDA1, PRSS1, ZNF552, MAP4, ZNF135, HNRNPF, RAD51AP1, MN1, NT5C1B, SYPL1, CNR1, SNTN, CRYBG2, LKAAEAR1, PNMA3, PSPC1,
RNF38, SERPINB3, PPP1R14D, RAC1, PNCK, PRB1, PROK2, UGT2B17, NUDT4, MTM1, KIF2C, CCT8, CRAT, CLDN7, UBXN8, ATP2B4, GLIS1, MIR1244-1, FZD2, NLRP9, PRPS1, DYNC1LI2, ACSL6, TAF4, KLK4,
ACT, LSM12, KNCN, UAP1, TGFBR3, MPP7, HNF1B, MMEL1, MAGEC3, OVOL1, CXADR, HSDL1, KLHDC3, HDAC3, WNT3A, NCOA1, FADS1, PRDM2, SPINT2, DNAI1, CEL, NKD1, IHH, EP300, ELOVL2,
SUMO3, GTF2A1, PSMF1, QTMAN, XPC, CHST3, LAMP2, FAM107A, ZBTB7C, RNASE1, KRT7, TP53TG3, RLN1, MBOAT2, RTP3, HSPA1L, PYGL, PEX13, CGB3, LAMA1, LRRC26, ZNF264, UBE2J2, URAD, MRTO4,
PNPLA6, BEST1, CGB8, KLHL8, UCHL5, PRC1, RAB15, LAMB2, WNT8B, CLEC10A, SPIN1, AP1AR, ALDH1A1, LIPN, APPL1, HES3, DRC9, PROKR2, ST8SIA3, NUP62, PCTP, SH3GL2, SLC10A2, APOD, GPAT4,
GMFB, SGMS2, DHRS11, CCT4, TXNRD3, TMEM190, CHRFAM7A, NBEAL1, UACA, RBMS2, CDC25A, DCAF12, TDRD7, SEPTIN2, PPP1R14A, SP3, ZNF436, SMC4, POMT2, MMP28, CDKN1C, MYO7A, EDN1, RNF148, CDH3,
TDRD6, SPRYD4, TMSB4Y, ACHE, MAPT, PTPN3, SAR1A, REL, NAXE, ACE2, PROCA1, TMOD4, ZNF205, RNF17, DRC2, PRSS8, GLT6D1, LYG2, GSTP1, ELMO1, TAF8, SLC29A1, NUDT1, PTBP2, CPE,
IGF2R, OTOP3, ACVR2B, PRLH, NUDT9, TSPO2, PPM1G, LYPD4, OTOP2, ELSPBP1, ACVR1B, AGRP, NEK10, TPPP2, PIDD1, ZNF470, TAF5L, MDFIC, WNT9B, BRCA2, SURF2, GALNT3, SHH, CSNK2A2, SAG,
FKBP4, KIF7, LEMD1, PPP1CB, USP8, LAMB1, ZNF252P, MPP1, CDC50CP, JDP2, NYX, SLC13A4, SLC9A5, DIABLO, SLC5A7, SEMG2, WBP4, RETREG1, DDIT3, PYGB, BRS3, EQTN, MPIG6B, NLRP13, SUSD4,
DYRK3, RSRP1, TCF21, KRT8, OR2W3, GINS4, GMCL1, CSTF3, DOHH, TBC1D3, PATZ1, TBC1D3F, DNAJB12, XRCC1, KLHL5, PYGM, CLEC3A, NLRP5, CFLAR, FGFR2, SEH1L, SMARCE1, USP50, DSG2, MAP2,
SCLY, GPA33, BMP2, MTMR2, SLC14A2, TMEM184A, RESF1, GPR31, RGN, CCDC62, SGSM2, ASB4, ACSL4, DUSP3, BCL6, SLC29A2, KRAS, GPHB5, LRAT, ASB17, CRISP1, ALKBH8, HEXB, IFT20, STT3A,
PTBP1, ENTPD6, ADCY8, ECE1, SLC60A1, AQP3, ZNF445, FDXR, OR1J2, AGO1, CASK, SRSF4, GGPS1, DDX6, PPP1R2, PER2, ELOA, LMNTD1, SLK, SH3GL1, DTD1, DNAJB4, CHTF8, CDK19, GLI1,
MSMB, GSTZ1, REC8, AMD1, STON1-GTF2A1L, SAFB, GALNT10, LPCAT4, GATA2, RANBP2, UBE2Z, PROC, ECEL1, NDUFAB1, PRKAR1A, FABP5, HCRTR1, EEF1A1, GALNT12, PLIN2, SMC5, RAB13, MACO1, ELMOD1, TRIM69,
MPZL2, MRPL37, NAPEPLD, PDP2, ATP8B3, NPPC, CMTM6, ZMYND19, RPL36AL, RFPL4A, NEK4, GRIP1, ADCY6, ICAM1, WNT8A, GNPAT, TULP2, HFM1, LIPM, SCGB1D1, SERPINB12, IFT74, GPX2, THOC7, BMP15,
HNRNPA2B1, ZNF251, ITGA5, FAM50A, ZNF34, FNBP1, DUSP22, CLEC2B, FZD1, CYB561A3, CFAP52, GSTA5, TRIM28, RAB8B, CRHR1, ZNRF4, NOL6, IGLV2-11, TBXT, FRA10AC1, GFER, FAM107B, PIP5KL1, STAT3, HMGB3,
LYZ, GMFG, CAMK1, TONSL, U2AF1, RAC3, CASP6, TM6SF2, LIG4, RUNDC3B, NUP205, USP2, FAM8A1, LRATD1, UXT, CBLN4, DEFB106A, PDE4DIP, PKM, FSIP1, TAF5, GPD2, IMMT, CTSS, VKORC1L1,
NICN1, PEG3, THRB, MKRN1, ME3, RNF32, NMU, CLCC1, GRB2, CTNND1, CD63, CEP131, EEA1, AURKA, GPATCH2, WWOX, SNRPB2, KLKP1, ZNF200, INPP1, CHRNA4, MAPK14, CTSA, DCTN5, ZHX2,
LIMK1, COX10, ALKBH5, TMEM50B, HHIPL2, SMOC1, P2RY2, XRCC6, MAP3K4, OR4N4, SLCO1B3, LIPK, ADAM15, PPP4R2, KCNK18, TIMM22, MKX, SLC9C1, CERS3, RNASE8, ADAM30, SUPV3L1, REV3L, NUCB1, TTC12,
SPAG17, TMEM185A, ESYT3, USP7, DPPA5, PLPPR5, SPARC, OVGP1, TM6SF1, LYPD6, GOLPH3, PKD1L2, TAF1A, UBR2, MED13, PUM1, DCHS2, ABCA1, GLRA3, TRAM1, DNAJC2, UNC93A, TCF4, PPP4C, GRAMD1B,
VRK3, PARD6A, LIFR, CHKB, SLC30A1, DYNLT3, MKRN2, TSC22D3, ZDBF2, CMTM7, KLRC3, SCIN, PTTG3P, PTMS, LIPG, ZFAND3, MYO3A, TXNRD2, TRIM38, HDAC1, TTYH2, PLOD1, ARAF, RXRB, RAD23A,
AP3B2, NEIL3, PGF, PIWIL3, VPS33B, NDUFV1, SLC10A7, KAAG1, PACRG, ZFP91, ETS1, INPP5B, ATF7IP2, GJC1, CES5A, MIF, CIZ1, PTPN11, BTG4, STRA6, TCEA1, TDRD9, GNRHR2, CLDN24, RFX3,
TLN2, EFCAB6, VEGFA, ZP1, SLC51A, HSDL2, LEMD3, CD68, DUSP6, NTS, CBX3, CEP250, LIMK2, SLC2A2, TRPM3, PXN, GPAA1, AP5M1, MYO5A, PRKACG, KEL, SDAD1, RAB3IP, NUMBL, HNRNPK,
CEP41, TACC3, SMUG1, RPL41, LY6E, CHST8, NAGS, STON1, CDH10, KDM5C, CRABP1, KATNB1, PARP2, GZMB, PPP2CB, RAB27B, RAD9A, DCAF6, RBM8A, DNASE2, CCNB2, FKBP10, ABI2, SLC22A20P, PRSS36,
H6PD, OAZ2, HMG20A, SYT15, LAMP1, SERPINB8, CLEC18C, ZSCAN12, DDX5, CDH6, TCF3, PTCHD3, SH3RF2, ZNF284, TUBA3D, COL6A6, TGFBR1, TBC1D7, LTB4R, GSTM1, ASXL3, GCFC2, SERINC5, PGAM2, BDH2,
HOXB1, MEOX1, ASCL1, NEUROD2, MEF2C, PAGR1, MYOD1, GLI2, NEUROD1, PINX1, FAM177A1, NKX2-5, NIF3L1, PHC1, NES, WNT1, PAX3, NEUROG1, HOXD4, ZFP57, DVL3, POU3F2, MORN1, HOXB2, REST,
ZFHX3, PRDM12, ZNF536, SEC61A1, HOXB5, TAF1C, AXIN1, KPNA3, MYH6, NR2F1, SNW1, PEBP4, CBX5, MYOG, FOXC1, ACTL6A, AJUBA, ZNF451, RGS8, OSBPL7, MEF2A, NRIP1, ATP8A1, ASB5, NCOA3,
NEUROG2, CELF2, MYEF2, DVL2, ELF3, BCO2, RNF10, CTDSP1, CTNNA2, MAZ, TFIP11, CDK12, QRSL1, RETSAT, LYRM1, EVX2, PREPL, FOXQ1, DVL1, CCT3, BICC1, ST3GAL6, CAVIN3, PSEN1, MTF2,
PAX6, EYA2, G3BP1, TEAD4, JUND, ADAM23, FABP3, WNT5B, PCGF1, DIXDC1, SAP18, OTX2, SSBP3, IGF2BP1, POU3F3, FRS3, NR2F6, GBX2, MSX1, ST8SIA4, ID1, CD82, COPS2, MSN, E2F5,
TIMM50, CDX1, ELAVL2, OSBPL3, ST6GALNAC3, PBX1, ZHX1, ULK2, DOCK4, BOP1, BAP1, ASXL1, DUOXA1, KDM6B, ACTN1, ULK3, ELAVL4, ADNP, WNT3, CYFIP1, GLRA1, LMNA, MYF5, TJP3, GTF2I,
NR1D2, PHF8, ATCAY, CD53, ETS2, PLEKHM3, ILKAP, SMN2, USP44, TBX5, NOG, EPHB1, SERPINH1, ADAM28, TNNT2, CLIC6, HOXA3, LRRC4, FOXA2, TAB1, CDK13, MXD1, FOXA1, MEIS1, CLDN15,
GRIN2A, E4F1, SRF, MUC21, DAAM1, PDLIM4, YAP1, CD37, ELP3, GRIN1, ACTC1, FUBP1, SHROOM3, HHLA1, DYNC1I2, HES5, SALL2, ZNF699, MEF2D, FRMD7, SIX1, SUZ12, RBBP6, ZBTB14, MLLT3,
TAGLN, CYP26C1, TAL2, CEND1, KLF13, IRF2, PRPF19, MYRF, CER1, TACC1, FOLR1, JADE1, PLA2G2F, YWHAE, DRD2, ELP2, HSPA14, SMAD6, MYLK2, SH3RF1, EMP3, MMP10, MAPK4, GTF2F1, ALDH1A2,
DKK3, GTF2IRD1, CADM3, LYPD1, CCR5, CDK9, LIN9, AFF1, PIGT, BSX, PBX3, WAC, RDH10, SOX1, SCAMP5, GPR176, JUNB, ST18, PBX2, OSTM1, TCOF1, PAQR6, PGM2, SNRNP200, LRP5,
GJB2, MLNR, MCFD2, FKBP7, FKBP9, SYVN1, GRIK2, CHKA, TNNI3, CELSR2, TLE3, FOXC2, TP53BP2, EPHA6, ORAI3, NUDT21, MDK, ABTB1, PAQR5, CHRNA2, AVPR2, PCSK9, MAP3K7, RDX, ABCB4,
DOT1L, BDKRB2, NEFH, HOXB6, SCAMP2, GALNT1, EWSR1, NPM1, STEAP1, B4GALNT1, APBB1, FGF8, CFB, FGF5, MSX2, CUX2, GNAI2, UNC5C, SETX, SLC9A7, SCAMP1, UBE2L3, FKBP3, PAX7, KDM5A,
PCSK6, MT1M, CLDN5, DTNB, GPAM, LMAN1, MMP24, ID3, SOX13, WNT7A, GAS2, HSPA9, CDC34, PAX4, DENR, ANXA11, RHAG, NELL2, NSG2, LEF1, BNIP2, EPO, TRPV4, TMOD3, RBPJ,
MAP3K12, EMP1, GDAP1, DLX6, FNDC5, RANBP1, SRSF3, HOXB13, CAVIN2, SORBS3, ORAI1, FOSB, EIF3C, ERICH1, PCDHB3, PRICKLE4, E2F6, ENTPD3, ABCB8, UBE4A, MEG3, CHRNB2, GRIA2, UPF2, PAQR7,
UBE2J1, IP6K3, MADD, PIM3, TRPV1, NLE1, TDG, APRT, GRIK1, PODXL, SOX11, MS4A3, TAS2R38, PSMB2, NIPBL, TMX1, BAD, PRPH2, BCL2L14, SPTB, PDHX, RPS2, PVR, UPK1B, KLF9,
NKX3-1, UTS2R, CHAT, FZD8, HNMT, TOB1, RAD54L2, EFNB1, BMPER, CLEC11A, B4GALT1, TAGLN2, SYNJ2, PTPRA, HOXC8, MAX, NRAS, PMAIP1, OPRM1, RNASE10, SPTLC3, POFUT1, SEPTIN3, NPBWR2, MMP16,
HOXB3, KMT2B, GRIN2B, TMPO, GRB7, ENGASE, TUBB, CDSN, XPO4, E2F4, E2F3, ASPN, WNT11, SLC25A3, ATF1, PCDHA1, CLDN1, VEZT, PAXIP1, MIR145, POLR3D, CAMK2N1, CNOT7, ARMCX2, GLP1R,
PCYT1B, ADAR, PIM2, RHOA, DGCR8, ZFYVE1, DPPA3, TIMM17A, FMN2, PSMD9, PRH2, DROSHA, SLC29A3, CD151, TIAL1, RGS19, DPY30, GABPB1, PPCDC, CCL4, NCSTN, SERPINB11, SDHAF2, LMLN, HNRNPL,
SLC39A6, PPP1R3C, PRH1, WNT10A, RPS25, ZNF423, NGLY1, SMARCC1, GAS1, SERPINE1, MECP2, RXRG, UPK1A, RAE1, HRH1, TENT4A, MAGEE1, KHK, CDK6, RBBP5, SLC22A4, EZR, GCNT1, MFAP5, AMN,
HDX, PCGF2, HOXB9, NEFM, EPHB2, HDAC4, DPP6, DCTN2, TMOD1, CXCR1, ARID4B, SUFU, DLX5, CHRM4, TACR1, GREB1, TSPAN8, TEAD2, AARD, TOMM40, PKNOX1, CMC2, SEPTIN10, HPRT1, MT1G,
KLF12, CELSR1, SFPQ, CREBL2, MAP7, TFAP2B, GLI3, GPR39, MESP1, PSMA5, ZDHHC3, LEFTY2, CRYZ, CAPZA3, STX6, GPC1, CD1E, MTIF2, WSB2, ATP5F1E, NUP54, ADGRL4, CWC15, HHIP, VILL,
PKP2, JAM2, SLC28A1, PLAAT3, IKZF3, APH1A, BACH2, FLOT1, STIM1, UBE2D3, CSTL1, RBBP9, SLC4A1, SLC28A2, CHIA, COL4A6, HAND1, SLC37A4, ADA2, ATP4A, TROAP, TMPRSS11D, FBLN2, POLR2A, ZNF143,
CADM4, LONP1, ITM2C, EIF4B, SH2D3A, SLC12A5, MESD, EDF1, MKLN1, UTP3, WAS, DSP, MTSS1, FGFR1, STAM, SET, GCNT2, ATP1A1, HTR3A, KCNE2, RNF8, ETFA, GRAP2, MTA2, PTPN23,
SLC6A2, VAV3, SSTR2, DSC2, HSPB7, TAF1, NPL, UPK2, LIM2, VIPR1, EXOC6, LAX1, CEBPB, LMNB1, PARP3, PAF1, LPO, FOXH1, SDC3, GADD45A, RBM15, PIK3C3, SLC46A1, BCL2L2, HSD17B1,
ANPEP, SRSF10, RNF2, PDS5B, GALK1, PDCD4, LMBR1, SCTR, HMGA1, MUC7, B4GALT3, B4GALT2, ASH2L, PGLYRP1, ANXA9, CHML, GATA5, SORBS1, MAPK7, ST6GAL1, BDKRB1, CLTB, GAP43, CYTIP, KRT84,
ENTPD8, STIL, SETD1A, PCDH9, TIE1, DUSP12, FOXA3, KRT6A, ULK1, ALYREF, HAVCR2, AK1, RTN1, SNHG12, ZNF85, OR10A4, GADD45G, STK17A, PCYT1A, HLA-G, IRF1, NCOA6, CD59, UPK3A, ALPI,
BUB1, PGAM1, SLC6A4, HRH4, TNFRSF8, SYNE1, ENTPD1, HSFX2, HSFX1, SLC1A6, HIRA, SLC7A2, PTPN9, STK10, PRPF3, CHTF18, PALS1, SYNE3, GPI, BPGM, CDC37, TAC3, IL31RA, TNFRSF19, HSD17B10,
GRIA3, MLN, GPR15, ERCC6, SORT1, DRD4, MGAT1, OPLAH, EMX2, SETD7, CFI, ARFRP1, FBXO43, SLC75A1, PTAFR, BMF, RPL4, PEX5, CDC20, MARVELD2, NAA15, GZMK, H1-10, DSC3, HAUS3,
CDC25B, SERPINF2, SEBOX, KIF4A, APEH, RBM4, ZNF2, SLC39A5, MESP2, DUSP8, ABCC5, POPDC1, HRH2, MYH11, POU2AF1, SPTLC2, LRP6, DACT1, TACSTD2, CTRB2, MCOLN1, GIP, BMPR2, PRSS58, STAT5B,
CAND2, NONO, EOMES, MUTYH, PHGDH, TRAC, EN2, TNFSF10, NDUFB9, ARX, CTRB1, ENPP2, CD248, TRIM33, NOS2, SLC7A6, C5AR1, EHD4, DCN, SLC7A1, PTGFR, CAD, PRDM1, HSD17B14, SLC7A7,
S100A4, OSTF1, IGFBP5, RAB12, CMKLR1, RMDN3, RAB5A, TLR6, VCP, ZGLP1, RREB1, DKC1, BBS2, GPC6, MYCL, SFRP4, CLDN12, NDUFB11, CR1, HDC, KPNA2, MARCKS, RBX1, TPI1, RESP18,
BST1, EBI3, LY75, RBM3, GPC5, ELANE, PHB1, PIP5K1C, SAT1, ISOC1, FCGR3A, PSMB9, MLXIPL, IFNA2, FCGR1A, PSMB8, BCAN, IFNA21, SERPINB2, FGF19, HNRNPH1, KIF2A, BOK, RPS16, METAP1,
TRPM1, VEGFC, RHOD, ARPC3, SLC6A11, SMARCA1, RAMP2, RARRES2, JPT1, SKI, ENO1, ZNF253, IFNA17, UCK1, UCKL1, BMP6, ADIPOR2, SERPINE2, CENPV, RAB4A, JAML, BIRC3, LAMC2, TRAF2, CAPN1,
TBXA2R, CMKLR2, UCK2, STAT2, CD69, ASB1, MRS2, LAMC1, RERE, RACK1, SLC25A19, PSMB5, TAP1, MRFAP1, UVRAG, WASH7P, NXN, COX6B2, CD48, IL1RN, WASHC1, CFDP1, FOSL2, NOTUM, FUCA1,
TOPBP1, WASH6P, MYCT1, PANX3, MUC2, AQP10, CCL2, GPC4, FBLL1, KCNQ1, ISL1, STARD7, FKBP2, ACOT2, MXD4, TRNAU1AP, PON2, SIAH2, MARCKSL1, PDE1B, IL18BP, SCRT1, PON3, KHSRP, FZD10,
PI16, PSMB1, CTNND2, SMN1, RCAN1, SLC22A16, STRN, STX11, MAML2, SMARCA5, SYNE2, CUX1, IRF7, KAT2B, MXI1, CDC6, RNPEP, LPCAT3, CSF2, P2RX2, GNA12, GNA13, RHOB, INA, STIP1,
ENG, ACTR2, FLT4, SRGN, MAP4K4, DNASE1, ABCB6, GAD1, SPMAP2, NFIB, IMPDH1, EML1, BCAP31, MACF1, EPHA2, FBLN1, RELA, MYH10, UBTF, ADGRB1, CTBP2, AIFM1, NFIA, FBP1, ARNT2,
DUOX1, MAPK10, OXTR, CELSR3, HAS2, GRIN3A, TRADD, RCOR1, CRHR2, PATJ, RAPGEF6, TICAM2, PHB2, CEACAM6, IRS4, MIEN1, IFI30, GABARAP, IL6ST, LTA4H, PPIA, MRGBP, RND3, SNAP91, CENPB,
ECE2, RNF112, SGCE, SELENOT, NUP214, PDE1C, IL7, GANC, CELF1, SLPI, TRIP10, CPB1, VEZF1, DLK1, CDR1, DEXI, PAK2, F2RL1, ACVR1, MT1H, ANLN, GOLM1, BMAL1, PAEP, MMP11,
EGR4, MXD3, SQLE, CNBP, ITIH5, CRYAA, SIN3A, LTA, CUL1, METAP2, GRIA4, CKAP2, STK17B, ERBB4, IRF3, NFIC, SIRT7, VGLL3, NFIX, HIF3A, FCGR1BP, SIAH1, HES6, PROM1, ASCL2,
RAPGEF4, ASNS, CYB5R1, ATM, NBPF1, STX3, EPOR, RIPK4, RHBG, LTF, S100A8, JMJD6, SLC22A5, SIK1, SORL1, SIX5, MED1, ARID1A, BANF1, PERP, CDR2, TST, CLCN3, IL2RA, THBS4,
TUSC3, TLE1, MRAP, EFNA2, GUCY1A1, ACOX2, MYBL2, DGAT1, MYL3, CBR1, SLC3A2, ITGA3, NRARP, ITM2B, HSD17B8, PHEX, GCLM, PPA1, LALBA, PRDX2, HIP1, ERVW-1, MED28, TFPI, SLC16A1,
ARTN, ATP7B, PDE8B, ATP12A, IGFBP4, PTPN22, KLK7, SDC1, NT5C, SMAD9, TRIAP1, ADGRE5, EGR3, SEC14L2, CASP7, SP100, HOXD12, XIAP, KCNE1, INPP5A, GAD2, ICAM2, LYVE1, TMSB10, PLS1,
MIP, TMTC1, GATA1, WDR5, DBH, RORC, CDON, COX4I2, CH25H, ACD, ERBB3, TMEM132D, SLC1A2, NUP98, RPL10A, BCKDHB, MIR21, FOXG1, HNRNPU, SMOC2, DEFA3, CLCA4

Set: testis
A typically paired male reproductive gland that produces sperm and that in most mammals is contained within the scrotum at sexual maturity. (BRENDA Tissue and Enzyme Source Ontology, BTO_0001363)
